Sunburn
Homo sapiens, Harmonizome dataset HuGE Navigator Gene-Phenotype Associations

An injury to the skin causing erythema, tenderness, and sometimes blistering and resulting from excessive exposure to the sun. The reaction is produced by the ultraviolet radiation in sunlight. (Experimental Factor Ontology, EFO_0003958)

Set type: phenotype
Association: gene-phenotype associations by automated GWAS curation
Measurement: genetic association by text-mining

Genes (18):
- BRAF (B-Raf proto-oncogene, serine/threonine kinase)
- CAT (catalase)
- CDK4 (cyclin dependent kinase 4)
- CDKN2A (cyclin dependent kinase inhibitor 2A)
- CTLA4 (cytotoxic T-lymphocyte associated protein 4)
- ERCC2 (ERCC excision repair 2, TFIIH core complex helicase subunit)
- GPX1 (glutathione peroxidase 1)
- GSTM1 (glutathione S-transferase mu 1)
- GSTT1 (glutathione S-transferase theta 1)
- HAL (histidine ammonia-lyase)
- IRF4 (interferon regulatory factor 4)
- MC1R (melanocortin 1 receptor)
- MTAP (methylthioadenosine phosphorylase)
- NRAS (NRAS proto-oncogene, GTPase)
- PLA2G6 (phospholipase A2 group VI)
- POLH (DNA polymerase eta)
- TP53 (tumor protein p53)
- XRCC1 (X-ray repair cross complementing 1)
